Organism: Homo sapiens
Source: miEAA, miRPathDB GO Biological process mature

microRNAs (2):
- hsa-miR-3675-5p
- hsa-miR-708-5p

microRNA set: regulation of RIG-I signaling pathway
